short defecation cycle
Caenorhabditis elegans, WormBase phenotype annotations

The mean time between the onset of the defecation motor program is shorter than that observed for control animals.

Identifier: WBPhenotype:0000209
Synonyms: posterior body wall shortened interval
Parent terms: is a defecation cycle variant

Genes whose perturbation gives this phenotype (40):
- 21ur-14047 (ncRNA): (allele) WBPaper00040902
- 21ur-5552 (ncRNA): (allele) WBPaper00040902
- 21ur-7652 (ncRNA): (allele) WBPaper00040902
- 21ur-9255 (ncRNA): (allele) WBPaper00040902
- acox-1.6 (Acyl-coenzyme A oxidase): (RNAi) WBPaper00040902
- acs-20 (long-chain-fatty-acid--CoA ligase): (RNAi) WBPaper00040902
- B0213.22 (ncRNA): (RNAi) WBPaper00040902
- B0213.24 (ncRNA): (RNAi) WBPaper00040902
- C07D8.6 (NADP-dependent oxidoreductase domain-containing protein): (RNAi) WBPaper00040902
- cyp-14A5 (CYtochrome P450 family): (RNAi) WBPaper00040902
- cyp-29A3 (Cytochrome P450): (RNAi) WBPaper00040902
- cyp-31A3 (CYtochrome P450 family): (RNAi) WBPaper00040902
- cyp-33C5 (CYtochrome P450 family): (RNAi) WBPaper00040902
- cyp-33C6 (CYtochrome P450 family): (RNAi) WBPaper00040902
- cyp-33D1 (CYtochrome P450 family): (RNAi) WBPaper00040902
- cyp-34A6 (CYtochrome P450 family): (RNAi) WBPaper00040902
- cyp-34A9 (CYtochrome P450 family): (RNAi) WBPaper00040902
- cyp-35A4 (CYtochrome P450 family): (RNAi) WBPaper00040902
- dach-1 (CYtochrome P450 family): (RNAi) WBPaper00040902
- daf-22 (Non-specific lipid-transfer protein-like 2): (RNAi) WBPaper00040902
- dec-10: (allele) WBPaper00002315
- dec-7 (Defecation cycle abnormal dec-7): (allele) WBPaper00002315
- dec-9: (allele) WBPaper00002315
- dhs-28 (Ketoreductase domain-containing protein): (RNAi) WBPaper00040902
- dsc-1 (Homeobox protein dsc-1): (RNAi) WBPaper00026870
- dsc-3: (allele) WBPaper00040902
- elo-2 (Long chain fatty acid elongase 2): (RNAi) WBPaper00005728; (RNAi) WBPaper00041724
- F35C8.5 (Cholesterol 25-hydroxylase-like protein): (RNAi) WBPaper00040902
- F53F1.14 (ncRNA): (RNAi) WBPaper00040902
- F53F1.2 (NADP-dependent oxidoreductase domain-containing protein): (RNAi) WBPaper00040902
- flr-1 (amiloride-sensitive sodium channel family protein): (allele) WBPaper00002315
- flr-3: (allele) WBPaper00002315
- flr-4 (Serine/threonine-protein kinase flr-4): (allele) WBPaper00002315; (allele) WBPaper00025117
- itr-1 (Inositol 1,4,5-trisphosphate receptor itr-1): (allele) WBPaper00031535
- lec-3 (32 kDa beta-galactoside-binding lectin lec-3;Galectin;gaLECtin): (RNAi) WBPaper00040902
- nlt-1 (Non-specific lipid-transfer protein-like 1): (RNAi) WBPaper00040902
- T09H2.2 (ncRNA): (RNAi) WBPaper00040902
- tat-2 (Phospholipid-transporting ATPase): (allele) WBPaper00040902; (RNAi) WBPaper00040902
- unc-16 (JNK-interacting protein): (allele) WBPaper00002315
- Y17G9A.89 (ncRNA): (allele) WBPaper00040902
